# regulation of developmental growth

Organism: Homo sapiens
Source: Harmonizome dataset GO Biological Process Annotations 2023
Set type: biological process
Association: gene-biological process associations from curated gene annotations
Measurement: association by literature curation

Any process that modulates the frequency, rate or extent of developmental growth. (Gene Ontology, GO_0048638)

Genes (30):
- ABL1 (ABL proto-oncogene 1, non-receptor tyrosine kinase)
- AGR2 (anterior gradient 2, protein disulphide isomerase family member)
- APOE (apolipoprotein E)
- APP (amyloid beta precursor protein)
- CTTN (cortactin)
- DLL1 (delta like canonical Notch ligand 1)
- DNM2 (dynamin 2)
- EPPK1 (epiplakin 1)
- FGFR3 (fibroblast growth factor receptor 3)
- GHR (growth hormone receptor)
- GSK3B (glycogen synthase kinase 3 beta)
- INSR (insulin receptor)
- LATS1 (large tumor suppressor kinase 1)
- LATS2 (large tumor suppressor kinase 2)
- LEP (leptin)
- MBD5 (methyl-CpG binding domain protein 5)
- MFSD2A (MFSD2 lysolipid transporter A, lysophospholipid)
- MUSK (muscle associated receptor tyrosine kinase)
- MYCBP2 (MYC binding protein 2)
- NIPBL (NIPBL cohesin loading factor)
- NRCAM (neuronal cell adhesion molecule)
- OLFM1 (olfactomedin 1)
- PLCB1 (phospholipase C beta 1)
- SIN3A (SIN3 transcription regulator family member A)
- SIX1 (SIX homeobox 1)
- SIX4 (SIX homeobox 4)
- SOD1 (superoxide dismutase 1)
- SPAAR (small regulatory polypeptide of amino acid response)
- STAT5A (signal transducer and activator of transcription 5A)
- STAT5B (signal transducer and activator of transcription 5B)

Link: http://amigo.geneontology.org/amigo/term/GO_0048638
